Organism: Bos taurus
Source: Gene Ontology annotations
Aspect: molecular function
Evidence codes: IEA electronic annotation

Genes annotated directly (1):
- CYP4B1 (cytochrome P450 family 4 subfamily B member 1): enables, IEA

GO term: medium-chain fatty acid omega-hydroxylase activity
Catalysis of the reaction: an omega-methyl-medium-chain fatty acid + O2 + reduced [NADPH--hemoprotein reductase] = an omega-hydroxy-medium-chain fatty acid + H+ + H2O + oxidized [NADPH--hemoprotein reductase]. A medium-chain fatty acid has an aliphatic tail containing 6 to 12 carbons.
Identifier: GO:0140981
Parent terms: is a fatty acid omega-hydroxylase activity
